# TCMDC-124022

Organism: Homo sapiens
Source: DGIdb

Targets (5):
- GMNN (geminin DNA replication inhibitor): DTC
- IDH1 (isocitrate dehydrogenase (NADP(+)) 1): DTC
- MAPT (microtubule associated protein tau): DTC
- RGS4 (regulator of G protein signaling 4): DTC
- UBE2N (ubiquitin conjugating enzyme E2 N): DTC
